# ribonuclease

Organism: Homo sapiens
Source: Harmonizome dataset GeneRIF Biological Term Annotations
Set type: biological term
Association: gene-biological term associations from literature-supported statements describing functions of genes
Measurement: association by literature curation

Genes (24):
- RNASEH2B (ribonuclease H2 subunit B)
- ABCC2 (ATP binding cassette subfamily C member 2)
- ZC3H12A (zinc finger CCCH-type containing 12A)
- RNASE2 (ribonuclease A family member 2)
- ABCB1 (ATP binding cassette subfamily B member 1)
- RNASE4 (ribonuclease A family member 4)
- EGFR (epidermal growth factor receptor)
- RNASET2 (ribonuclease T2)
- PLAU (plasminogen activator, urokinase)
- CTCF (CCCTC-binding factor)
- RNH1 (ribonuclease/angiogenin inhibitor 1)
- PNPT1 (polyribonucleotide nucleotidyltransferase 1)
- TP53 (tumor protein p53)
- RNASEK (ribonuclease K)
- DICER1 (dicer 1, ribonuclease III)
- RNASEL (ribonuclease L)
- MIR451A (microRNA 451a)
- POP1 (POP1 ribonuclease P/MRP subunit)
- RMRP (RNA component of mitochondrial RNA processing endoribonuclease)
- PARN (poly(A)-specific ribonuclease)
- RNASE1 (ribonuclease A family member 1, pancreatic)
- PRKDC (protein kinase, DNA-activated, catalytic subunit)
- ANG (angiogenin)
- ABCG2 (ATP binding cassette subfamily G member 2 (JR blood group))
